# Luminal cell, Prostate

Organism: Mus musculus
Source: CellMarker 2.0
Tissue: Prostate
Condition: normal

Marker genes (3):
- Cd24a (CD24a antigen): experiment (PMID 32355025)
- Krt18 (keratin 18): experiment (PMID 32355025)
- Krt8 (keratin 8): experiment (PMID 32355025)

Cell Ontology: CL:0002235
Papers: Regenerative potential of prostate luminal cells revealed by single-cell analysis. Science (New York, N.Y.) 2020 (PMID 32355025)
